Organism: Homo sapiens
Source: Enrichr library Rummagene signatures
Set type: gene sets mined from supplementary tables of open-access papers
Resource: https://rummagene.com/

Labelled up (95):
- AARD (alanine and arginine rich domain containing protein)
- ACTC1 (actin alpha cardiac muscle 1)
- ACTN2 (actinin alpha 2)
- ADD1 (adducin 1)
- APOE (apolipoprotein E)
- ATP2A2 (ATPase sarcoplasmic/endoplasmic reticulum Ca2+ transporting 2)
- ATP2B4 (ATPase plasma membrane Ca2+ transporting 4)
- BEX1 (brain expressed X-linked 1)
- BEX2 (brain expressed X-linked 2)
- BMP5 (bone morphogenetic protein 5)
- CALD1 (caldesmon 1)
- CAPN3 (calpain 3)
- CAT (catalase)
- CAVIN1 (caveolae associated protein 1)
- CBLN2 (cerebellin 2 precursor)
- CCDC160 (coiled-coil domain containing 160)
- CD99 (CD99 molecule (Xg blood group))
- CHCHD2 (coiled-coil-helix-coiled-coil-helix domain containing 2)
- CHCHD2P9 (coiled-coil-helix-coiled-coil-helix domain containing 2 pseudogene 9)
- COL18A1 (collagen type XVIII alpha 1 chain)
- COL3A1 (collagen type III alpha 1 chain)
- COL4A1 (collagen type IV alpha 1 chain)
- COL4A2 (collagen type IV alpha 2 chain)
- COPB2 (coat protein complex I subunit beta 2)
- CRIP1 (cysteine rich protein 1)
- DCAF6 (DDB1 and CUL4 associated factor 6)
- DCP1A (decapping mRNA 1A)
- DOK6 (docking protein 6)
- DSP (desmoplakin)
- ELAPOR2 (endosome-lysosome associated apoptosis and autophagy regulator family member 2)
- ESD (esterase D)
- FBXL15 (F-box and leucine rich repeat protein 15)
- FHL1 (four and a half LIM domains 1)
- FIBIN (fin bud initiation factor homolog)
- FN1 (fibronectin 1)
- FST (follistatin)
- FZD7 (frizzled class receptor 7)
- GANC (glucosidase alpha, neutral C)
- GDF6 (growth differentiation factor 6)
- GRIA3 (glutamate ionotropic receptor AMPA type subunit 3)
- HAND1 (heart and neural crest derivatives expressed 1)
- HAPLN1 (hyaluronan and proteoglycan link protein 1)
- HIGD1A (HIG1 hypoxia inducible domain family member 1A)
- ISCA2 (iron-sulfur cluster assembly 2)
- KDR (kinase insert domain receptor)
- KRT18 (keratin 18)
- KRT19 (keratin 19)
- KRT8 (keratin 8)
- LEPROTL1 (leptin receptor overlapping transcript like 1)
- LMOD1 (leiomodin 1)
- LRBA (LPS responsive beige-like anchor protein)
- MDK (midkine)
- MECP2 (methyl-CpG binding protein 2)
- MFGE8 (milk fat globule EGF and factor V/VIII domain containing)
- MID1 (midline 1)
- MITF (melanocyte inducing transcription factor)
- MOK (MOK protein kinase)
- MOSPD1 (motile sperm domain containing 1)
- MYL7 (myosin light chain 7)
- NAA10 (N-alpha-acetyltransferase 10, NatA catalytic subunit)
- NEBL (nebulette)
- NFKBIB (NFKB inhibitor beta)
- NID2 (nidogen 2)
- NME4 (NME/NM23 nucleoside diphosphate kinase 4)
- PDLIM5 (PDZ and LIM domain 5)
- PHF6 (PHD finger protein 6)
- PIM1 (Pim-1 proto-oncogene, serine/threonine kinase)
- PLOD2 (procollagen-lysine,2-oxoglutarate 5-dioxygenase 2)
- RELN (reelin)
- RGS4 (regulator of G protein signaling 4)
- RSPO3 (R-spondin 3)
- S100A10 (S100 calcium binding protein A10)
- SEPTIN7 (septin 7)
- SERPINB9 (serpin family B member 9)
- SH3GLB1 (SH3 domain containing GRB2 like, endophilin B1)
- SLC40A1 (solute carrier family 40 member 1)
- SLC9A6 (solute carrier family 9 member A6)
- SLN (sarcolipin)
- SOD3 (superoxide dismutase 3)
- SPINT2 (serine peptidase inhibitor, Kunitz type 2)
- SYN1 (synapsin I)
- SYTL5 (synaptotagmin like 5)
- TAGLN (transgelin)
- TECRL (trans-2,3-enoyl-CoA reductase like)
- THBS1 (thrombospondin 1)
- TIAM2 (TIAM Rac1 associated GEF 2)
- TLN2 (talin 2)
- TMEM14B (transmembrane protein 14B)
- TMEM14C (transmembrane protein 14C)
- TMEM14DP (transmembrane protein 14D, pseudogene)
- TMEM14EP (transmembrane protein 14E, pseudogene)
- TMEM88 (transmembrane protein 88)
- TPM1 (tropomyosin 1)
- TRIM24 (tripartite motif containing 24)
- XIRP1 (xin actin binding repeat containing 1)

Set: PMC10156167-elife-86206-supp4.xlsx-KO CM ENH5KO-Up-Regulated Genes
Study: PMC10156167
